# SMAD2/SMAD3:SMAD4 heterotrimer regulates transcription

Organism: Homo sapiens
Source: Harmonizome dataset Reactome Pathways 2024
Set type: pathway
Association: protein-pathway associations from curated pathways
Measurement: association by literature curation

Genes (36):
MYC, SP1, TGIF1, RPS27A, TGIF2, CDK8, WWTR1, TFDP2, SMAD2, UBC, EP300, CCNK, CCNT2, UBB, JUNB, TFDP1, SERPINE1, MAPK3, E2F4, FURIN, UBA52, CCNT1, RNF111, SMAD3, COL1A2,
E2F5, HDAC1, RBL1, MAPK1, CDK9, SMAD4, YBX1, SMAD7, MEN1, CCNC, CDKN2B

Link: https://reactome.org/PathwayBrowser/#/R-HSA-2173796
